GO term: positive regulation of apoptotic process involved in morphogenesis
Species: Macaca mulatta
Database: Gene Ontology annotations
Description: Any process that activates or increases the frequency, rate or extent of apoptotic process involved in morphogenesis.
Identifier: GO:1902339
Synonyms: up regulation of apoptotic process involved in morphogenesis; up-regulation of apoptotic process involved in morphogenesis; upregulation of apoptotic process involved in morphogenesis
Parent terms: is a positive regulation of apoptotic process involved in development
Regulates: positively regulates apoptotic process involved in morphogenesis
Aspect: biological process
Evidence codes: IEA electronic annotation

Genes annotated directly (2):
- NOTCH1 (notch receptor 1): involved in, IEA
- TNFRSF1A (TNF receptor superfamily member 1A): involved in, IEA
